Organism: Homo sapiens
Source: Harmonizome dataset DisGeNET Gene-Disease Associations
Set type: disease
Association: gene-disease associations curated from genetic association studies
Measurement: genetic association by data aggregation from genome-wide association and other genetic association studies

Genes (21):
- COX6A1 (cytochrome c oxidase subunit 6A1)
- DHTKD1 (dehydrogenase E1 and transketolase domain containing 1)
- DYNC1H1 (dynein cytoplasmic 1 heavy chain 1)
- EGR2 (early growth response 2)
- FGD4 (FYVE, RhoGEF and PH domain containing 4)
- FIG4 (FIG4 phosphoinositide 5-phosphatase)
- GARS1 (glycyl-tRNA synthetase 1)
- GDAP1 (ganglioside induced differentiation associated protein 1)
- GJB1 (gap junction protein beta 1)
- KIF1B (kinesin family member 1B)
- LMNA (lamin A/C)
- LRSAM1 (leucine rich repeat and sterile alpha motif containing 1)
- MFN2 (mitofusin 2)
- MPZ (myelin protein zero)
- MTMR2 (myotubularin related protein 2)
- NDRG1 (N-myc downstream regulated 1)
- NEFL (neurofilament light chain)
- PMP22 (peripheral myelin protein 22)
- SBF2 (SET binding factor 2)
- SH3TC2 (SH3 domain and tetratricopeptide repeats 2)
- SLC12A6 (solute carrier family 12 member 6)

Set: Hypertrophic Neuropathy Of Infancy
Link: https://www.disgenet.org/browser/0/1/0/C1408174
